RNA modification
Xenopus tropicalis, Gene Ontology annotations

The covalent alteration of one or more nucleotides within an RNA molecule to produce an RNA molecule with a sequence that differs from that coded genetically.

Identifier: GO:0009451
Parent terms: is a RNA metabolic process; is a macromolecule modification
Child terms with annotated genes: rRNA modification (27); RNA methylation (49); pseudouridine synthesis (18); tRNA modification (74); base conversion or substitution editing (11); mRNA modification (10); oxidative RNA demethylation (1); snRNA modification (5); mitochondrial RNA modification (6); RNA acetylation (1)
Aspect: biological process
Evidence codes: IEA electronic annotation

Genes annotated directly: acts upstream of or within, IEA (15):
- dkc1 (dyskeratosis congenita 1, dyskerin)
- LOC100490752 (tRNA pseudouridine synthase A)
- mettl16 (methyltransferase 16, RNA N6-adenosine)
- pus1 (pseudouridylate synthase 1)
- pus3 (pseudouridine synthase 3)
- pus7 (pseudouridine synthase 7)
- pus7l (pseudouridine synthase 7 like)
- pusl1 (pseudouridine synthase like 1)
- rpusd1 (RNA pseudouridine synthase domain containing 1)
- rpusd2 (RNA pseudouridylate synthase domain containing 2)
- rpusd3 (RNA pseudouridine synthase D3)
- rpusd4 (RNA pseudouridylate synthase domain containing 4)
- trmt2a (tRNA methyltransferase 2 homolog A)
- trub1 (TruB pseudouridine (psi) synthase family member 1)
- trub2 (TruB pseudouridine (psi) synthase family member 2)

Further genes annotated to more specific terms (110):
- dus1l (dihydrouridine synthase 1-like)
- tprkb (TP53RK binding protein)
- naf1 (nuclear assembly factor 1 ribonucleoprotein)
- adar (adenosine deaminase, RNA-specific)
- mettl14 (methyltransferase 14, N6-adenosine-methyltransferase non-catalytic subunit)
- trmt10b (tRNA methyltransferase 10B)
- ftsj3 (FtsJ RNA methyltransferase homolog 3)
- dus3l (dihydrouridine synthase 3-like)
- alkbh1 (alkB homolog 1, histone H2A dioxygenase)
- elp6 (elongator acetyltransferase complex subunit 6)
- mettl6 (methyltransferase 6, tRNA N3-cytidine)
- trmt9bl (tRNA methyltransferase 9B like)
- qtrt1 (queuine tRNA-ribosyltransferase 1)
- elp5 (elongator acetyltransferase complex subunit 5)
- apobec2 (apolipoprotein B mRNA editing enzyme, catalytic polypeptide-like 2)
- mtfmt (mitochondrial methionyl-tRNA formyltransferase)
- dus4l (dihydrouridine synthase 4-like)
- tarbp1 (TAR (HIV-1) RNA binding protein 1)
- mettl5 (methyltransferase 5, N6-adenosine)
- elp2 (elongator acetyltransferase complex subunit 2)
- trmt61b (tRNA methyltransferase 61B)
- dtwd2 (DTW domain containing 2)
- tyw1 (tRNA-yW synthesizing protein 1 homolog)
- adad1 (adenosine deaminase domain containing 1)
- thg1l (tRNA-histidine guanylyltransferase 1-like)
- sepsecs (Sep (O-phosphoserine) tRNA:Sec (selenocysteine) tRNA synthase)
- thada (THADA, armadillo repeat containing)
- ramac (RNA guanine-7 methyltransferase activating subunit)
- elp1 (elongator acetyltransferase complex subunit 1)
- lage3 (L antigen family member 3)
- ctu2 (cytosolic thiouridylase subunit 2)
- bud23 (BUD23, rRNA methyltransferase and ribosome maturation factor)
- fdxacb1 (ferredoxin-fold anticodon binding domain containing 1)
- emg1 (EMG1 N1-specific pseudouridine methyltransferase)
- mepce (methylphosphate capping enzyme)
- nop2 (NOP2 nucleolar protein)
- qtrt2 (queuine tRNA-ribosyltransferase accessory subunit 2)
- thumpd3 (THUMP domain containing 3)
- trmt61a (tRNA methyltransferase 61A)
- gtpbp3 (GTP binding protein 3, mitochondrial)
- trmt44 (tRNA methyltransferase 44 homolog)
- larp7 (La ribonucleoprotein domain family member 7)
- tyw5 (tRNA-yW synthesizing protein 5)
- LOC100492758 (thyroid adenoma-associated protein homolog)
- dimt1 (DIM1 rRNA methyltransferase and ribosome maturation factor)
- urm1 (ubiquitin related modifier 1)
- wdr6 (WD repeat domain 6)
- trmt9b (tRNA methyltransferase 9B (putative))
- trmt5 (tRNA methyltransferase 5)
- aicda (activation-induced cytidine deaminase)
- sco2 (synthesis of cytochrome C oxidase 2)
- nsun6 (NOP2/Sun RNA methyltransferase 6)
- cmtr1 (cap methyltransferase 1)
- trit1 (tRNA isopentenyltransferase 1)
- nsun2 (NOP2/Sun RNA methyltransferase 2)
- adarb2 (adenosine deaminase, RNA-specific, B2 (inactive))
- trmu (tRNA mitochondrial 2-thiouridylase)
- ctu1 (cytosolic thiouridylase subunit 1)
- osgep (O-sialoglycoprotein endopeptidase)
- ftsj1 (FtsJ RNA methyltransferase homolog 1)
- osgepl1 (O-sialoglycoprotein endopeptidase-like 1)
- gar1 (GAR1 homolog, ribonucleoprotein)
- mto1 (mitochondrial tRNA translation optimization 1)
- qtman (queuosine-tRNA mannosyltransferase)
- adat2 (adenosine deaminase, tRNA-specific 2)
- mettl3 (methyltransferase 3, N6-adenosine-methyltransferase complex catalytic subunit)
- adarb1 (adenosine deaminase, RNA-specific, B1)
- nsun5 (NOP2/Sun RNA methyltransferase 5)
- tfb1m (transcription factor B1, mitochondrial)
- tyw2 (tRNA wybutosine-synthesizing protein 2)
- mocs3 (molybdenum cofactor synthesis 3)
- onecut2 (one cut homeobox 2)
- thumpd2 (THUMP domain containing 2)
- nhp2 (NHP2 ribonucleoprotein)
- trmt6 (tRNA methyltransferase 6)
- trmt10a (tRNA methyltransferase 10A)
- henmt1 (HEN methyltransferase 1)
- dtwd1 (DTW domain containing 1)
- mrm2 (mitochondrial rRNA methyltransferase 2)
- mettl1-B
- cdk5rap1 (CDK5 regulatory subunit associated protein 1)
- elp3 (elongator acetyltransferase complex subunit 3)
- tgs1 (trimethylguanosine synthase 1)
- a1cf (APOBEC1 complementation factor)
- trmt13 (tRNA methyltransferase 13 homolog (S. cerevisiae))
- lcmt2 (leucine carboxyl methyltransferase 2)
- dalrd3 (DALR anticodon binding domain containing 3)
- nop10 (NOP10 ribonucleoprotein)
- wtap (WT1 associated protein)
- nsun3 (NOP2/Sun RNA methyltransferase family member 3)
- LOC116408872 (APOBEC-3A-like)
- mettl15 (methyltransferase 15, mitochondrial 12S rRNA N4-cytidine)
- zcchc4 (zinc finger CCHC-type containing 4)
- adad2 (adenosine deaminase domain containing 2)
- mettl1 (methyltransferase 1, tRNA methylguanosine)
- fbl (fibrillarin)
- tp53rk (TP53 regulating kinase)
- nat10 (N-acetyltransferase 10 (GCN5-related))
- elp4 (elongator acetyltransferase complex subunit 4)
- mpst (mercaptopyruvate sulfurtransferase)
- tsr3 (TSR3, 20S rRNA accumulation, homolog (S. cerevisiae))
- mettl25b (methyltransferase like 25B)
- dus2 (dihydrouridine synthase 2)
- cdkal1 (CDK5 regulatory subunit associated protein 1-like 1)
- tfb2m (transcription factor B2, mitochondrial)
- qng1 (Q-nucleotide N-glycosylase 1)
- kti12 (KTI12 chromatin associated homolog)
- alkbh8 (alkB homolog 8, tRNA methyltransferase)
- wdr4 (WD repeat domain 4)
- thumpd1 (THUMP domain containing 1)
